# guanosine-containing compound catabolic process

Organism: Drosophila melanogaster
Source: Gene Ontology annotations
Aspect: biological process
Evidence codes: IDA direct assay

The chemical reactions and pathways resulting in the breakdown of guanosine-containing compounds (guanosines).

Genes annotated directly (1):
- cN-IIIB (cytosolic 5'-nucleotidase IIIB): involved in, IDA PMID:23223233

Further genes annotated to more specific terms (2):
CG18128, CG16758

Identifier: GO:1901069
Synonyms: guanosine-containing compound breakdown; guanosine-containing compound catabolism; guanosine-containing compound degradation; guanosines breakdown; guanosines catabolic process; guanosines catabolism
Parent terms: is a purine ribonucleoside catabolic process
Child terms with annotated genes: guanosine catabolic process (2)
